Organism: Homo sapiens
Source: Probes & Drugs

Targets (23):
- TACR2 (tachykinin receptor 2): cellular pActivity 5.0
- SLC6A2 (solute carrier family 6 member 2): cellular pActivity 4.21
- ESR1 (estrogen receptor 1): cellular pActivity 4.83
- CHRM1 (cholinergic receptor muscarinic 1): cellular pActivity 5.05
- PTGS2 (prostaglandin-endoperoxide synthase 2): cellular pActivity 5.54
- ADRA2C (adrenoceptor alpha 2C): cellular pActivity 5.26
- LCK (LCK proto-oncogene, Src family tyrosine kinase): cellular pActivity 4.66
- CHRM2 (cholinergic receptor muscarinic 2): cellular pActivity 5.12
- ALOX15 (arachidonate 15-lipoxygenase): biochemical pActivity 5.39
- AR (androgen receptor): biochemical pActivity 4.72
- ADORA2A (adenosine A2a receptor): cellular pActivity 4.78
- SLC6A4 (solute carrier family 6 member 4): cellular pActivity 5.3
- ACHE (acetylcholinesterase (Yt blood group)): cellular pActivity 4.94
- PTGS1 (prostaglandin-endoperoxide synthase 1): cellular pActivity 4.99
- CHRM5 (cholinergic receptor muscarinic 5): cellular pActivity 4.58
- ADORA3 (adenosine A3 receptor): cellular pActivity 5.34
- EGFR (epidermal growth factor receptor): cellular pActivity 4.79
- MAPK14 (mitogen-activated protein kinase 14): biochemical pActivity 4.82
- SLC6A3 (solute carrier family 6 member 3): cellular pActivity 5.12
- TBXAS1 (thromboxane A synthase 1): cellular pActivity 4.18
- ADRA2B (adrenoceptor alpha 2B): cellular pActivity 5.07
- CHRM3 (cholinergic receptor muscarinic 3): cellular pActivity 5.06
- ADRA2A (adrenoceptor alpha 2A): cellular pActivity 5.06

Compound: PD015564
